Organism: Homo sapiens
Source: ChEA3 tissue library, lymphatic
Content: genes co-expressed with the factor in samples of this tissue

Co-expressed genes (300):
SETD1A, ADAT3, FBRSL1, FBRS, HSF1, INTS15, BICRA, EIF2B5, SIN3B, LENG8, TPCN1, UNK, PRRC2B, WDR59, RP11-33O4.2, REXO1, MED26, TMEM86B, BTBD2, RNF44, ANKRD11, TRAPPC14, FAM193A, KMT2B, DNAJB2,
UNKL, PRR12, FBXW4, MYO9B, VILL, PRAG1, CLCN7, GBA2, MAP3K10, TCOF1, PUS1, FRAT1, DMWD, PRKD2, HNRNPA1P49, SRRM2, TNK2, SKIC2, XPO6, ANKLE2, FBXO46, PPP6R2, MYPOP, FLYWCH1, ZC3H18,
SCAF1, ARRDC5, MKNK2, JADE2, CREBBP, ABHD16B, RPUSD1, CRYGS, OGA, SETD1B, CRTC1, LRRC18, UGT8, PCNX3, SYMPK, ACRBP, TNPO2, GIT1, SAXO4, SLC6A16, APC2, DRD4, CHAMP1, SMTNL1, MEN1,
MEF2D, CIC, MAP2K3, PAIP1P1, ZBTB40, MED25, FHIP2B, FAM193B, RAPGEF1, RELB, MINK1, RPL32P3, AKT2, SEC16A, DHX37, MIDN, RXRB, CTD-2521M24.13, RP11-564A8.8, CACTIN, DUSP28, SIDT2, FAM229A, GGT7, VAC14,
BCL9L, RP11-438J1.1, TRIM14, ACIN1, CCDC120, SKI, BRD4, HSF5, ATP13A1, PLXNA3, RP11-274B21.3, R3HDM4, DOT1L, CD84, CSNK1D, RP5-1049G16.4, SYNGAP1, GABBR1, SH2B1, RAB11FIP3, CNOT3, AMT, DDX31, DNHD1, RUBCN,
DDX51, MAP3K14, SF1, SAFB2, GMIP, RAPSN, GGA2, MAPK8IP3, PRRC2A, KRR1P1, ASB14, LHX4, ZFYVE19, RPL7AP10, NCOR2, CLCN2, CLDN20, VWA7, PARP3, HDAC10, SNAPC4, TTC21A, SCAMP4, MTND4P9, CTDP1,
CLN6, ANKMY1, IGSF9B, TEPSIN, DCST2, MAP2K7, PANO1, CHST10, FAM197Y6, TMEM259, PHRF1, PLEKHG2, MZF1, RP11-261C10.7, SNRNP70, NSMF, PSMD10P1, ZNF787, ATP2A3, NFKB2, ANKK1, POU5F1P6, RP11-274B21.4, RPS6KA4, RABL6,
HMGN1P36, OR52U1P, ZNF276, CLSTN1, TARBP1, ARL8A, MARCHF9, KDM4B, ASLP1, AANAT, GIGYF1, CRTC2, LRCH4, SIPA1, RP11-30L15.4, VPS4A, SF3A2, RLIMP1, RP11-322D14.1, ZNF469, NONOP2, CARINH, EIF4A2P2, CSNK1G2, KRT8P34,
SLC12A9, MLLT6, TRIM66, CYP2B7P, RP11-29H23.5, MARK3, NSUN5P1, RP3-342P20.2, CBFA2T3, VARS1, ASB16, RBBP8P1, CC2D1A, GSDMB, STAT6, CEP131, AKAP8L, OR10AE1P, GH1, GS1-124K5.10, CTD-2545M3.6, WIZ, DNM2, DCAF15, ASPSCR1,
IDUA, FITM1, CTC-512J12.7, CAPN15, EMC10, SBF1, MTND4P23, PKD1P1, PRSS53, VRTN, COA1, DPF1, ZNF628, FAM228A, ARHGEF1, SAMD4B, POLRMT, RP11-192H23.4, BNIP3P27, P2RX3, MLXIP, LTV1P1, NUBP1, QSOX2, ZDHHC8,
RP11-383F6.1, RP11-314N13.10, MRNIP, SUGP2, PHF1, PPP1R13B, NLRC5, ABCC10, RP11-109M19.4, SDHDP2, ZNF579, TBX4, PCNPP1, RHBDF2, KIFC2, TUBB4BP2, AC006195.2, MTNR1B, TRAV8-6, ATG4D, FIZ1, TRAV12-2, KHDC4, RP4-673D20.5, CYCSP32,
MYL12BP2, KDM7A, ZMIZ2, TUBGCP6, UBE2CP2, NDUFA8P1, CTBP2P4, RP11-142L1.3, IGKV1D-16, GLI4, SLC13A4, AP000662.9, CTB-10G5.1, LRP5L, HCG4P11, AC062016.2, RP11-544M22.3, NFE2L3P1, ABC13-47488600E17.1, IFNA5, CRY2, PPP6R1, MIPEPP1, RP5-1073F15.1, SMAP2

Transcription factor: ZNF865 (zinc finger protein 865)
